# Oral submucous fibrosis

Organism: Homo sapiens
Source: Enrichr library Jensen DISEASES
Set type: genes associated with a disease
Resource: http://diseases.jensenlab.org/

Genes (11):
CCN2 HSA-MIR-3180-3P HSA-MIR-4792 HSA-MIR-509-3-5P HSA-MIR-5189-5P MIR1293 MIR610 MIR623 MIR760 MIR921 TGFB1
